Organism: Homo sapiens
Source: Enrichr library DisGeNET
Set type: genes associated with a disease
Resource: https://www.disgenet.org

Genes (15):
- MIR375 (microRNA 375)
- ALK (ALK receptor tyrosine kinase)
- GRIN2B (glutamate ionotropic receptor NMDA type subunit 2B)
- ESR2 (estrogen receptor 2)
- CD274 (CD274 molecule)
- ID1 (inhibitor of DNA binding 1)
- EGFR (epidermal growth factor receptor)
- TP53 (tumor protein p53)
- SRC (SRC proto-oncogene, non-receptor tyrosine kinase)
- STAT3 (signal transducer and activator of transcription 3)
- KIF5B (kinesin family member 5B)
- NRAS (NRAS proto-oncogene, GTPase)
- BCL2 (BCL2 apoptosis regulator)
- FHIT (fragile histidine triad diadenosine triphosphatase)
- NNAT (neuronatin)

Gene set: Non-small cell carcinoma
